Disease: Gabriele-de Vries syndrome
Species: Homo sapiens
Database: Alliance of Genome Resources disease annotations
Description: An autosomal dominant intellectual developmental disorder characterized by delayed psychomotor development, variable cognitive impairment, often with behavioral problems, feeding problems, some movement abnormalities, and dysmorphic facial features that has material basis in heterozygous mutation in the YY1 gene on chromosome 14q32.
Identifier: DOID:0070802
Synonyms: GADEVS; YY1-RELATED CONDITION
Parent terms: is a autosomal dominant intellectual developmental disorder; is a syndrome
Evidence codes: IAGP association of genotype and phenotype

Associated genes (1):
- YY1 (YY1 transcription factor): implicated, IAGP
